Gene list: tef
Organism: Homo sapiens
Source: Harmonizome dataset GeneRIF Biological Term Annotations
Set type: biological term
Association: gene-biological term associations from literature-supported statements describing functions of genes
Measurement: association by literature curation
thyrotrophic embryonic factor. This gene encodes a member of the PAR (proline and acidic amino acid-rich) subfamily of basic region/leucine zipper (bZIP) transcription factors. It is expressed in a broad range of cells and tissues in adult animals, however, during embryonic development, TEF expression appears to be restricted to the developing anterior pituitary gland, coincident with the appearance of thyroid-stimulating hormone, beta (TSHB). Indeed, TEF can bind to, and transactivate the TSHB promoter. It shows homology (in the functional domains) with other members of the PAR-bZIP subfamily of transcription factors, which include albumin D box-binding protein (DBP), human hepatic leukemia factor (HLF) and chicken vitellogenin gene-binding protein (VBP); VBP is considered the chicken homologue of TEF. Different members of the subfamily can readily form heterodimers, and share DNA-binding, and transcriptional regulatory properties. Alternatively spliced transcript variants encoding different isoforms have been found for this gene. [provided by RefSeq, Jan 2012] (NCBI Entrez Gene Database, 7008)

Genes (3):
CRY1 TEF TGFB2
